# adrenergic receptor activity

Organism: Homo sapiens
Source: Harmonizome dataset GO Molecular Function Annotations 2015
Set type: molecular function

Combining with epinephrine or norepinephrine and transmitting the signal across the membrane by activating the alpha-subunit of an associated heterotrimeric G-protein complex. (Gene Ontology, GO_0004935)

Genes (9):
ADRA2A, ADRB2, ADRA1D, ADRA2C, ADRA2B, ADRA1B, ADRB3, ADRB1, ADRA1A

Link: http://amigo.geneontology.org/amigo/term/GO:0004935
